# Aebp2 (AE binding protein 2)

Organism: Mus musculus
Source: DoRothEA, low-confidence levels D and E
Confidence scale: A (highest, curated) to E (lowest, predicted from motifs or co-expression)

Confidence E, positive mode of regulation (731):
Abhd13, Cdkal1, C1qb, Tlk1, Mospd1, Ube2d1, Med21, Hapstr1, Ggps1, Heca, Frs2, Tsnax, Rprd1a, Egln1, Srsf7, Akap11, Sytl2, Svip, Gna13, Tex10, Usp12, Zfp953, Pibf1, Akap6, Rbmx,
Tmem167b, Dars1, Creb1, Parp11, Gdap2, Kmt2a, Wasl, Smc5, Ppp2r5e, Ppp1r2, Mindy2, Gng12, Cops2, Rlim, Ptpn12, Mynn, Rbp4, Zdhhc17, Mapk8, Pde4d, Pde5a, Gulp1, Tent4b, Necab1, Brms1l,
Yes1, Atxn7, Zfp146, Sgms1, Dyrk1a, Uba2, Dync1li1, Cep128, Pcmtd1, Spice1, Lca5, Ssu72, Grina, Trmt11, Med6, Magi3, Taf1d, Usp25, Fzd6, Pls3, Rnf138, Pcx, Pck2, Tsc22d2, Rif1,
Pnrc1, Ube2w, Mtmr2, Sde2, Anks1b, Ralgapa1, Rora, Tmod3, Nck1, Tm9sf3, Cfp, Phf10, Septin10, Cnot2, Rps6kb1, Zc2hc1a, Gmps, Bbs9, Dek, Sec22a, Rnf11, Dennd6a, Atl2, Zdhhc20, Tmem53,
Mat2b, Alms1, Stx6, Kpna4, Ppp2r2a, Hnrnph3, Chmp2b, Mbd2, Nab1, Dzip1, Rbms1, G6pdx, Gon4l, Papola, Rab33b, Snrnp27, Gpbp1, Gem, Zfr, Pcnp, Cwc27, Actr3, Ice2, Pawr, Stk38l,
Hook3, Elf1, Nudt22, Eif3e, Yap1, Wwtr1, Jazf1, Cnot6l, Cped1, Mob1b, Arln, Kbtbd2, Uri1, Cttnbp2nl, Lrch3, Gtf2f2, Ints6, Strn, Chic1, Tnks2, Epc1, Mtf2, Meaf6, Arl8b, Pitpnb,
Hus1, Sec24b, Ptp4a1, Pkn2, Cbfb, Hes1, Slc30a7, Pgd, Arid4b, Cdk17, Nudcd1, Fbxo34, Arid1b, Anp32e, Bag4, Arb2a, Ppig, Ypel5, Gabarapl2, Ss18, Zbtb21, Zbtb42, Rnf180, Slmap, Gpx1,
Sec62, Lman1, Ube2e2, Tst, Dpp3, Otud6b, Cdk14, Hace1, Fgf7, 2410004B18Rik, Slc25a32, Csnk1g3, Dcun1d4, Plekha3, Klhl28, Stk3, Stau2, Terf1, Cpsf6, Stag2, Ap3s1, Morc3, Katnal1, Zfp738, Mzt1,
Mib1, Arl13b, Ctdspl2, Vezt, Tmem68, Fam13b, Senp6, Tcim, Dph6, Spry1, Rimklb, Rasgef1b, Oxld1, Plscr4, Fam133b, Rlig1, Trim23, Rybp, Samd8, Mcu, Dennd5b, Camsap2, Nkrf, Atf2, Magohb,
Bbx, Casd1, Eef1akmt2, Rab3gap1, Bmpr1a, Snapc1, Khdrbs1, Lepr, mt-Nd6, Efr3a, Polr2m, Nmd3, Lsm14a, Prkaa2, Ptbp3, Bltp3b, Mdfic, Dpy19l4, Rps6ka2, Ark2n, Pi4k2b, Mier1, Rab21, Nus1, Hmgn1,
Gab1, Dgkh, Rab11fip2, Snapc1l, D16Ertd472e, Armc10, Lrch1, Lamtor1, Map3k7, Ccser2, Rpl22, Ythdc1, Tmem120a, Abi1, Cnrip1, Tcf12, Hdac2, Kmt2e, Hnrnpd, Cdc50a, Rab28, Itgav, Taf7, Atp8b1, Vgll4,
Terf2ip, Tab2, Gmfb, Ufm1, Vapa, Zdhhc21, Bmpr2, Tra2b, Lamtor3, Otud4, Ubqln2, Appbp2, Nedd4, Plekha2, Akt1s1, Ccdc59, Atad2b, Septin7, Dusp11, Ccdc6, Rnf217, Cfap97, Sav1, Smurf2, Cadm1,
Zfp326, Stxbp3, Zcwpw2, Osbpl8, Gkap1, Ccp110, Tcn2, Dpm1, Lmbrd1, Fmr1, Nsd3, Otulin, Ecd, Snrk, Zbtb10, Tomm20, Nudt4, Anapc10, Slain2, Bdp1, Sp3, Rab18, Ids, Abi2, Max,
Hnrnpa3, Ube3a, Naa30, Rp2, Mettl15, Amd2, Snx8, Exoc5, Ppp1r3b, Rufy2, Wwp1, Kat6a, Napb, Cnot7, Fam8a1, mt-Atp8, Prkra, Elk4, Rbmxl1, Uimc1, Zfy1, Abce1, Chordc1, Naa15, Peg10,
Ro60, Nbeal1, Cwc22, Rab6a, Hnrnpr, Tdrd3, Gucy1b1, Mtpn, Pura, Zfand1, Rev1, Zdbf2, Rad51b, Fasn, Snhg4, Sh3rf1, Slc25a1, Agpat2, Prepl, Rab14, Cldnd1, Siah1a, Gls, Rnf111, mt-Nd5,
Tcf4, Plcb1, Upf3b, Slc66a2, Tulp3, Ttc39b, Gabpa, Pnrc2, Arhgap5, Ppp3cb, Pdlim3, Fam199x, Polk, Kat7, Hnrnpll, Pgap1, Vma21, Antxr1, Pcbp2, Prnp, Dnajb6, Dynlt3, Strn3, Atad1, Nedd1,
Commd10, Bach1, Rlf, Srrm1, Zfp451, Mbd5, Oplah, Tma16, Bloc1s5, Rnf138rt1, Topors, Cd163, Ube2e1, Spred1, Cryzl1, Slc5a3, Zfp644, Smndc1, Aff4, Cep112, Samtor, Skil, Rb1, Smchd1, Smad5,
Hnrnpc, Scamp1, Zbtb20, B3gat2, Hmgb1, Wapl, Spopl, Mcph1, Pabir1, Ttc33, Sumo2, Nexmif, Caml, Cluh, Zfp207, Bicd2, Tead3, Lcorl, Pum1, Necap1, Nr3c1, Snx25, Oat, Fam220a, Pum2,
Pds5a, Twsg1, Ap1b1, Gpt, Mex3c, Vps37a, G2e3, 1110004F10Rik, Arhgap42, Znhit6, Rabgap1l, Spred2, Ube2v2, Naa50, Rsf1, Acads, Rab5a, Usp15, Plekha1, Micu3, Por, Cnbp, Slc4a7, Nufip2, Bclaf1,
Birc2, Slc72a1, Golph3, Rsrc2, Ppp3r1, Bcap31, Cyld, Scml2, Hspa4l, Hycc1, Zbtb7b, Nptn, Pcgf5, Cdkn1b, Vps26a, Bmi1, Enah, Smad2, Zfp148, Srgap2, Arap2, Ankrd13c, Sarnp, Atrx, Ppp4r3b,
Nup58, Prpf18, Tbc1d15, Thumpd2, Numb, Nde1, Klhl20, Ktn1, Rnf2, Ttbk2, Scaper, Fyttd1, Ube2d2a, Fam91a1, Tlk2, Esco1, Ube2b, Gpd1, Serpini1, Srsf3, Aftph, Uba6, Pgp, Tmem135, Rbm7,
Nr1d2, Poc1b, Irf2bp2, Eif4a2, Arhgef3, Fzd3, Nucks1, Nfe2l2, Mllt3, Optn, Arl5b, Rsl24d1, Mrpl42, Purb, Immp2l, Mnat1, Rbpj, Caap1, Malt1, Afg2a, Atp2b1, Reep3, Arhgef12, Srpk2, Mettl9,
Myo3a, Rufy3, Phf3, Prkg1, Cdr2, Ap4s1, Gpatch2, Tmem263, Lmbr1, Sub1, Sinhcaf, Ubr1, G6pc3, Suds3, Zfp654, Pja2, Ube2d3, Mindy3, Itprid2, Phip, Ppp4r3a, Pdlim5, Ahr, Taok1, Ankrd46,
Ppp1cc, Prkci, Dipk2a, Emc2, Fgfr1op2, Lrp12, Ppp3ca, B230219D22Rik, Spin1, Yaf2, Prmt9, Ssbp2, H3f3a, Fah, Arfip1, Inpp4b, Fndc3a, Braf, Tbc1d23, Blzf1, Lrch2, Eea1, Itm2b, Zmym5, Zc3h15,
Mgat1, Nfya, Cep170, Pgap6, Psip1, Qki, Itch, Naf1, Miga1, Armcx1, Amd1, Far1, Suz12, Rhot1, Map4k5, Hdx, Cep85l, Rapgef6, Appl1, Vsig4, Fxr1, Cdc73, Lats1, Zhx1, Zfp595,
Ctnnal1, Phf6, Zfy2, Cggbp1, Tank, Paqr3, Ccni, Eif4e, Mbnl1, Atf1, Daam1, 5730480H06Rik, Dtwd1, Mbnl2, Slc38a12, Arih1, Zmat3, Rasa2, Sclt1, Ptk2, Brd10, Stam2, Ccnh, Cnot6, Kif5b,
Pik3ca, Cnot4, Siah1b, Umad1, Tceal7, Zfp143, Esyt2, Fbxl3, Atf3, Ap1ar, Rap1a, Atxn1, Cenpc1, Stk4, Ppp1r12a, 2310022B05Rik, Zfp457, Pcyt2, Oxr1, Picalm, Rpe, Cplane1, Cwf19l2, Rcor1, Tbc1d16,
Apmap, Zc3h7a, Ptges3, Fas, Sirt1, Bloc1s6, Setbp1, Pex13, Zcchc7, Nek7, Bicd1, Arl5a, Socs5, Ryk, Dck, Tcea1, Snx16, Prkar1a, Atf7, Tet2, Atp7a, Zfp280d, Zcchc2, Wac, G6pd2,
Fam227b, Dnajb4, Phf20l1, Epc2, Exoc6b, Taf3, Golm2, Chml, Trappc6b, Mtap, Rhoq, Zfp36l1, Tmem123, Nt5c3, Rbm27, Ppil4, Mipol1, Fbxo28, Pm20d2, Med13, Ifrd1, Cpeb3, Lix1l, Cd2ap, Wdfy1,
Kif27, Pygo1, Zbtb11, Marchf7, Zzz3, Taf9b
